# cell aggregation

Organism: Danio rerio
Source: Gene Ontology annotations
Aspect: biological process
Evidence codes: IMP mutant phenotype

The clustering together and adhesion of initially separate cells to form an aggregate. Examples include the clustering of unicellular organisms or blood cells in suspension and the condensation of mesenchymal cells during cartilage formation.

Genes annotated directly (1):
- st14a (ST14 transmembrane serine protease matriptase a): acts upstream of or within, IMP PMID:37566613

Further genes annotated to more specific terms (3):
inka1a, cdh2, kat6a

Identifier: GO:0098743
Parent terms: is a cellular process
Child terms with annotated genes: cartilage condensation (3)
